# chondrosarcoma

Organism: Homo sapiens
Source: Harmonizome dataset GeneRIF Biological Term Annotations
Set type: biological term
Association: gene-biological term associations from literature-supported statements describing functions of genes
Measurement: association by literature curation

A slowly growing malignant neoplasm derived from cartilage cells, occurring most frequently in pelvic bones or near the ends of long bones, in middle-aged and old people. Most chondrosarcomas arise de novo, but some may develop in a preexisting benign cartilaginous lesion or in patients with ENCHONDROMATOSIS. (Stedman, 25th ed). A malignant mesenchymal tumor arising from cartilage-forming tissues involving the bones. It affects middle-aged to elderly adults, and the pelvic bones, ribs, shoulder girdle, and long bones are the most common sites of involvement. Most chondrosarcomas arise de novo, but some may develop in a preexisting benign cartilaginous lesion. (Experimental Factor Ontology, EFO_0000333)

Genes (113):
- ABCB1 (ATP binding cassette subfamily B member 1)
- ADAM28 (ADAM metallopeptidase domain 28)
- ADIPOR1 (adiponectin receptor 1)
- ADIPOR2 (adiponectin receptor 2)
- AKT1 (AKT serine/threonine kinase 1)
- AURKA (aurora kinase A)
- AURKB (aurora kinase B)
- BCL2L1 (BCL2 like 1)
- BDKRB1 (bradykinin receptor B1)
- BDKRB2 (bradykinin receptor B2)
- BDNF (brain derived neurotrophic factor)
- BECN1 (beclin 1)
- BMP2 (bone morphogenetic protein 2)
- CAPN1 (calpain 1)
- CAPN2 (calpain 2)
- CCL2 (C-C motif chemokine ligand 2)
- CCL3 (C-C motif chemokine ligand 3)
- CCN2 (cellular communication network factor 2)
- CCN3 (cellular communication network factor 3)
- CCN4 (cellular communication network factor 4)
- CCN6 (cellular communication network factor 6)
- CD24 (CD24 molecule)
- CD40LG (CD40 ligand)
- CDK4 (cyclin dependent kinase 4)
- CDKN2A (cyclin dependent kinase inhibitor 2A)
- CDX1 (caudal type homeobox 1)
- CEBPB (CCAAT enhancer binding protein beta)
- CTAG2 (cancer/testis antigen 2)
- CXCL12 (C-X-C motif chemokine ligand 12)
- CXCL8 (C-X-C motif chemokine ligand 8)
- CXCR4 (C-X-C motif chemokine receptor 4)
- EDN1 (endothelin 1)
- EGFR (epidermal growth factor receptor)
- ENG (endoglin)
- EPAS1 (endothelial PAS domain protein 1)
- ETV5 (ETS variant transcription factor 5)
- ETV6 (ETS variant transcription factor 6)
- EWSR1 (EWS RNA binding protein 1)
- EXT1 (exostosin glycosyltransferase 1)
- EXT2 (exostosin glycosyltransferase 2)
- F2R (coagulation factor II thrombin receptor)
- F2RL3 (F2R like thrombin or trypsin receptor 3)
- FGFR2 (fibroblast growth factor receptor 2)
- GADD45B (growth arrest and DNA damage inducible beta)
- GLI1 (GLI family zinc finger 1)
- HDAC4 (histone deacetylase 4)
- HEY1 (hes related family bHLH transcription factor with YRPW motif 1)
- HGF (hepatocyte growth factor)
- HIF1A (hypoxia inducible factor 1 subunit alpha)
- HMGB1 (high mobility group box 1)
- HSPA5 (heat shock protein family A (Hsp70) member 5)
- ICAM1 (intercellular adhesion molecule 1)
- IDH1 (isocitrate dehydrogenase (NADP(+)) 1)
- IDH2 (isocitrate dehydrogenase (NADP(+)) 2)
- IGF1 (insulin like growth factor 1)
- IL11 (interleukin 11)
- IL1B (interleukin 1 beta)
- IL6 (interleukin 6)
- INHBA (inhibin subunit beta A)
- IRF2BP2 (interferon regulatory factor 2 binding protein 2)
- ITGA2 (integrin subunit alpha 2)
- ITGA5 (integrin subunit alpha 5)
- ITGAV (integrin subunit alpha V)
- ITGB1 (integrin subunit beta 1)
- ITGB3 (integrin subunit beta 3)
- ITGB5 (integrin subunit beta 5)
- KNG1 (kininogen 1)
- LDHA (lactate dehydrogenase A)
- MAP3K5 (mitogen-activated protein kinase kinase kinase 5)
- MAPK1 (mitogen-activated protein kinase 1)
- MAPK3 (mitogen-activated protein kinase 3)
- MET (MET proto-oncogene, receptor tyrosine kinase)
- MIF (macrophage migration inhibitory factor)
- MIR100 (microRNA 100)
- MMP1 (matrix metallopeptidase 1)
- MMP13 (matrix metallopeptidase 13)
- MMP2 (matrix metallopeptidase 2)
- MMP3 (matrix metallopeptidase 3)
- MMP9 (matrix metallopeptidase 9)
- MTHFR (methylenetetrahydrofolate reductase)
- MTOR (mechanistic target of rapamycin kinase)
- NCOA2 (nuclear receptor coactivator 2)
- NFKB1 (nuclear factor kappa B subunit 1)
- PDCD5 (programmed cell death 5)
- PDPN (podoplanin)
- PIK3CG (phosphatidylinositol-4,5-bisphosphate 3-kinase catalytic subunit gamma)
- PLAG1 (PLAG1 zinc finger)
- PLAGL1 (PLAG1 like zinc finger 1)
- PPARG (peroxisome proliferator activated receptor gamma)
- PRAME (PRAME nuclear receptor transcriptional regulator)
- PRKAA1 (protein kinase AMP-activated catalytic subunit alpha 1)
- PRKCD (protein kinase C delta)
- PTCH1 (patched 1)
- PTGER1 (prostaglandin E receptor 1)
- PTGS2 (prostaglandin-endoperoxide synthase 2)
- PTK2 (protein tyrosine kinase 2)
- RB1 (RB transcriptional corepressor 1)
- RUNX2 (RUNX family transcription factor 2)
- RUNX3 (RUNX family transcription factor 3)
- SMAD1 (SMAD family member 1)
- SMO (smoothened, frizzled class receptor)
- SOX9 (SRY-box transcription factor 9)
- SPP1 (secreted phosphoprotein 1)
- SRGAP2 (SLIT-ROBO Rho GTPase activating protein 2)
- TERT (telomerase reverse transcriptase)
- TFG (trafficking from ER to golgi regulator)
- TGFB1 (transforming growth factor beta 1)
- TNC (tenascin C)
- TNF (tumor necrosis factor)
- TNFRSF11A (TNF receptor superfamily member 11a)
- TNFSF11 (TNF superfamily member 11)
- VEGFA (vascular endothelial growth factor A)
- ZBTB7A (zinc finger and BTB domain containing 7A)
